Fam104a
Mus musculus, miEAA, miRTarBase mature

microRNAs (8):
- mmu-miR-19a-3p
- mmu-miR-19b-3p
- mmu-miR-324-3p
- mmu-miR-466h-5p
- mmu-miR-466j
- mmu-miR-466m-5p
- mmu-miR-466n-5p
- mmu-miR-669m-5p
